Gene list: Human adenovirus 6 17 kDa protein
Species: Homo sapiens
Database: Enrichr library Virus-Host PPI P-HIPSTer 2020
Set type: human proteins that interact, or are predicted to interact, with a virus or viral protein
Resource: http://phipster.org/

Genes (26):
- APP (amyloid beta precursor protein)
- ARHGEF4 (Rho guanine nucleotide exchange factor 4)
- BAG3 (BAG cochaperone 3)
- BRCA1 (BRCA1 DNA repair associated)
- CSNK2A1 (casein kinase 2 alpha 1)
- DUT (deoxyuridine triphosphatase)
- ELAVL1 (ELAV like RNA binding protein 1)
- EP300 (EP300 lysine acetyltransferase)
- ERVK-9 (endogenous retrovirus group K member 9)
- FN1 (fibronectin 1)
- GRB2 (growth factor receptor bound protein 2)
- HSP90AB1 (heat shock protein 90 alpha family class B member 1)
- ITGA4 (integrin subunit alpha 4)
- ITGB1 (integrin subunit beta 1)
- KIR3DS1 (killer cell immunoglobulin like receptor, three Ig domains and short cytoplasmic tail 1)
- LILRB1 (leukocyte immunoglobulin like receptor B1)
- LILRB2 (leukocyte immunoglobulin like receptor B2)
- NPM1 (nucleophosmin 1)
- RAD23B (RAD23 nucleotide excision repair protein B)
- SQSTM1 (sequestosome 1)
- SRC (SRC proto-oncogene, non-receptor tyrosine kinase)
- STAT1 (signal transducer and activator of transcription 1)
- STAT3 (signal transducer and activator of transcription 3)
- SUMO2 (small ubiquitin like modifier 2)
- TP53 (tumor protein p53)
- VCAM1 (vascular cell adhesion molecule 1)
